congenital myopathy 1B
Xenopus tropicalis, Alliance of Genome Resources disease annotations

A congenital myopathy that is characterized by multiple areas of reduced mitochondrial oxidative activity running along a limited extent of the longitudinal axis of the muscle fiber, so-called 'minicores' and that has material basis in homozygous or compound heterozygous mutation in the RYR1 gene on chromosome 19q13. Multiminocore disease is broadly classified into four groups: classic form, moderate form with hand involvement, antenatal form with arthrogryposis multiplex congenita, and ophthalmoplegic form.

Identifier: DOID:0080991
Synonyms: autosomal recessive congenital myopathy 1B; CMYO1B; CMYP1B; CONGENITAL MULTICORE MYOPATHY WITH EXTERNAL OPHTHALMOPLEGIA; minicore disease; minicore myopathy
Parent terms: is a congenital myopathy; is a congenital structural myopathy; is a ophthalmoplegia
Evidence codes: IEA electronic annotation

Associated genes (1):
- ryr1 (ryanodine receptor 1 (skeletal)): implicated via orthology, IEA based on RYR1 (Hsa); IEA based on Ryr1 (Mmu)
